Regulator: Taf9 (TATA-box binding protein associated factor 9)
Species: Mus musculus
Database: RegNetwork

Targets (74):
Aprt, Atxn7l3, Brix1, Bysl, Ccnh, Cct2, Cdk7, Chd8, Dimt1, E2f6, Eny2, Ercc2, Ercc3, Esrrb, Gtf2a1, Gtf2b, Gtf2e1, Gtf2f1, Gtf2f2, Gtf2h3, Gtf2h4, Imp4, Kat2a, Kat8, Kpna2,
Mak16, Max, Mcrs1, Mga, Mnat1, Nip7, Nob1, Pelp1, Pno1, Polr2b, Polr2d, Polr2e, Polr2f, Polr2g, Polr2h, Polr2i, Polr2j, Polr2k, Polr2l, Prpf31, Psmc6, Psmd12, Psmd14, Psmd6, Rbbp5,
Riok2, Rnf2, Rnr1, Rrm1, Rrm2, Rrm2b, Ruvbl1, Sap130, Senp3, Sgf29, Tada1, Tada2b, Taf1, Taf2, Taf3, Taf4, Taf5, Taf6, Taf7, Taf8, Taf9b, Tbp, Tfcp2l1, Usp22
